Organism: Homo sapiens
Source: Harmonizome dataset GO Biological Process Annotations 2015
Set type: biological process

Genes (5):
- GPR173 (G protein-coupled receptor 173)
- MGARP (mitochondria localized glutamic acid rich protein)
- CRHBP (corticotropin releasing hormone binding protein)
- GNRHR (gonadotropin releasing hormone receptor)
- UMODL1 (uromodulin like 1)

Set: cellular response to gonadotropin-releasing hormone
Any process that results in a change in state or activity of a cell (in terms of movement, secretion, enzyme production, gene expression, etc.) as a result of a gonadotropin-releasing hormone stimulus. Gonadotropin-releasing hormone (GnRH) is a peptide hormone responsible for the release of follicle-stimulating hormone (FSH) and luteinizing hormone (LH) from the anterior pituitary. GnRH is synthesized and released by the hypothalamus. (Gene Ontology, GO_0097211)
Link: http://amigo.geneontology.org/amigo/term/GO:0097211
